GO term: metal cation:proton antiporter activity
Species: Gallus gallus
Database: Gene Ontology annotations
Description: Enables the transfer of a solute or solutes from one side of a membrane to the other according to the reaction: metal ion(in) + H+(out) = metal ion(out) + H+(in).
Identifier: GO:0051139
Synonyms: metal ion:hydrogen antiporter activity; metal ion:proton antiporter activity
Parent terms: is a proton transmembrane transporter activity; is a metal cation:monoatomic cation antiporter activity
Child terms with annotated genes: calcium:proton antiporter activity (3); sodium:proton antiporter activity (11); potassium:proton antiporter activity (11); zinc:proton antiporter activity (5)
Aspect: molecular function
Evidence codes: IBA biological aspect of ancestor; IGI genetic interaction; ISS sequence or structural similarity

Genes annotated directly (1):
- SLC11A1 (solute carrier family 11 member 1): enables, IGI with UniProtKB:P38356 PMID:17932044; ISS; IBA

Further genes annotated to more specific terms (19):
- CHP1 (calcineurin like EF-hand protein 1)
- GHITM (growth hormone inducible transmembrane protein)
- LETM1 (leucine zipper and EF-hand containing transmembrane protein 1)
- LOC100859230 (putative cation exchanger C521.04c-like)
- LOC422276 (sodium/hydrogen exchanger 2-like)
- SLC30A1 (solute carrier family 30 member 1)
- SLC30A2 (solute carrier family 30 member 2)
- SLC30A5 (solute carrier family 30 member 5)
- SLC30A8 (solute carrier family 30 member 8)
- SLC9A1 (solute carrier family 9 member A1)
- SLC9A2 (solute carrier family 9 member A2)
- SLC9A3 (solute carrier family 9 member A3)
- SLC9A4 (solute carrier family 9 member A4)
- SLC9A5 (solute carrier family 9 member A5)
- SLC9A6 (solute carrier family 9 member A6)
- SLC9A7 (solute carrier family 9 member A7)
- SLC9A8 (solute carrier family 9 member A8)
- SLC9A9 (solute carrier family 9 member A9)
- TMCO3 (transmembrane and coiled-coil domains 3)
